Organism: Homo sapiens
Source: ChEA3 tissue library, skin
Content: genes co-expressed with the factor in samples of this tissue

Co-expressed genes (300):
ATP5MC1P6, RNF128, RASSF6, JAG1, CDC50B, CDS1, TPD52, TP63, MAOA, ADRB2, RASSF9, INAVA, ERMP1, KLF5, DLL1, CHMP4C, SPDEF, RNF43, ENTPD3, GPR87, MBOAT2, MAPK13, FZD6, PTP4A1, CYP4X1,
ZFP36L1, UNGP3, IFNLR1, ITGA6, SERPINB5, LPAR3, EDARADD, ADGRF4, PPP1R14C, ZNF185, EHF, GALNT3, B3GNT5, CELSR1, MYO5C, IL18, PAX9, CORO2A, MICAL2, F11R, GRHL2, RIOK3, SYBU, LNX2, CDH26,
GCLC, NET1, PARD6G, RNF144B, RAD51AP2, P2RY2, MAL2, ST6GALNAC1, KIAA1671, SOX7, IL20RA, BHLHE40, EPB41L4B, ETS2, ESRP1, MATCAP2, MAST4, SH3YL1, IL1RAP, CRYBG1, IRF6, CERS6, HOMER2, NDFIP2, CKMT1B,
CNGA1, SOWAHC, TACSTD2, DST, PTK6, GUCY2D, SIK1, CHMP1B, ATP2C2, ERRFI1, RIPK4, UGT1A6, MSMB, HSPA4L, VPS4B, CKMT1A, MAPK6, PRRG4, ERN1, NECTIN4, USP43, ST6GALNAC2, DSG2, EYA2, FOXA1,
TNFRSF10A, FXYD3, DAPP1, KLF10, SPINT2, TUFT1, DLX3, F3, OVOL2, PLXNA2, IL36R, KRT19, FOXQ1, FAM110C, HOOK1, SLC2A9, NIPAL1, CPD, FRMD4B, OTX1, AP1S3, MAP7, ANXA8, TMEM95, IQANK1,
NMNAT3, MT1X, LRRC1, LYPLA1, IL1RN, CH507-42P11.8, SDR16C5, PAK6, RAB27B, TSPAN1, BTBD16, MPZL2, DOCK9, SLC31A2, GPBP1L1, SLC6A14, AREG, TGFA, MTSS1, ARHGEF35, SPAG1, SULT1E1, TMPRSS4, TRIM7, DOK7,
PIP4K2C, CAPNS2, AL022345.7, IL33, PHEX, GPRC5C, KRTAP20-2, KCNK1, MAP3K9, SCEL, KLF7, CDH1, MMP28, ANKRD22, ZSCAN31, EGFR, CEBPG, CCNG2, AP1AR, EMB, STON2, TC2N, UNC5CL, SPINT1, NLRP3P1,
MGST2, NDRG1, DQX1, CLDND1, CLCA4, YWHAZ, RNF141, GHITM, KRT17P1, GNAL, GJB4, MYO6, SLC35F2, ABLIM1, C1orf210, CLDN12, PTPN3, COL4A6, GPR157, SREK1IP1, MYO5B, PLS1, MST1R, PLEKHF2, PERP,
MARK1, CDCP1, PDCD4, LPAR5, KIF21A, ALDH3A1, CYP2J2, H3-3B, SDC1, S100A14, TMEM123, ANXA8L1, CMTM8, ALS2CL, JAG2, SP6, RP11-250H24.2, RP11-544M22.13, GALNT1, NPNT, OCIAD2, RP11-666O2.4, CEACAM6, PCDHAC2, CERS3,
EZR, ARL4A, LAMC2, RP11-211G3.2, PKP2, GNAI1, FOSB, COL4A5, TMEM45B, CYP2C18, ZNRF2, SPTSSA, HBEGF, TES, ESRP2, ARHGEF5, PTBP3, B3GNT3, ATP1B1, ABCG1, SLITRK6, GNAT1, PROSER2, TSPAN13, RAB11FIP1,
SDR42E1, RBBP8, ABTB3, PLEKHA1, SH3RF2, TFCP2L1, TMEM154, ANAPC16, MSMO1, LRP11, CD9, SYTL1, SYPL1, KCNQ1, SPATA19, SLC44A3, TTC22, TMEM61, STK24, THBD, ITGB4, NPM1P14, IL20RB, PITPNM3, MPP7,
MXD1, BARX2, PELI1, EFNA1, PTAFR, ADGRG6, RAB11A, SCNN1A, ARHGAP40, ANKRD37, TMC4, C2CD4B, VPS26A, LRATD1, AHSP, RNF6, CAMSAP2, CYP39A1, MFSD6, CSTA, GRIP1, CLINT1, ATF3, NMU, AHNAK2

Transcription factor: HES1 (hes family bHLH transcription factor 1)
